Organism: Mus musculus
Source: miEAA, GO Annotations mature

microRNAs (1):
mmu-miR-29b-3p

microRNA set: positive regulation of canonical Wnt signaling pathway involved in osteoblast differentiation (GO:1905241)
